GO0034446 substrate adhesion dependent cell spreading
Mus musculus, miEAA, miRWalk GO mature

microRNAs (20):
mmu-miR-34b-5p, mmu-miR-7b-5p, mmu-let-7b-5p, mmu-miR-24-3p, mmu-miR-184-3p, mmu-miR-149-5p, mmu-miR-541-5p, mmu-miR-324-3p, mmu-miR-30e-5p, mmu-miR-181a-5p, mmu-miR-425-5p, mmu-miR-31-5p, mmu-miR-26a-5p, mmu-miR-17-5p, mmu-miR-124-3p, mmu-miR-301b-3p, mmu-miR-1a-3p, mmu-miR-9-5p, mmu-miR-223-3p, mmu-miR-340-5p
